Organism: Homo sapiens
Source: Harmonizome dataset GeneRIF Biological Term Annotations
Set type: biological term
Association: gene-biological term associations from literature-supported statements describing functions of genes
Measurement: association by literature curation

Genes (8):
PLCB1, INPP5D, AKT1, CCR4, PTEN, ARHGAP31, PIP5KL1, PIK3R1

Gene list: pi345p3
